Organism: Homo sapiens
Source: DGIdb

Targets (5):
- ATAD5 (ATPase family AAA domain containing 5): DTC
- GRM4 (glutamate metabotropic receptor 4): modulator; GuideToPharmacology
- GRM5 (glutamate metabotropic receptor 5): modulator; GuideToPharmacology
- NPC1 (NPC intracellular cholesterol transporter 1): DTC
- RAB9A (RAB9A, member RAS oncogene family): DTC

Compound: SIB-1893
